Phenotype: alae secretion variant
Species: Caenorhabditis elegans
Database: WormBase phenotype annotations
Description: Variations in the regulated release of proteins needed for alae formation by epidermal seam cells compared to control. Alae are small linear ridges running along the lateral lines of the cuticle, lengthwise along the body (WormAtlas).
Identifier: WBPhenotype:0000168
Parent terms: is a cell secretion variant; is a epithelial system physiology variant; is a pericellular component physiology phenotype
Child terms with annotated genes: precocious alae (18)

Genes whose perturbation gives this phenotype (29):
- kin-19 (Casein kinase I isoform alpha): (RNAi) WBPaper00037838
- hbl-1 (C2H2-type domain-containing protein;Hunchback-like protein): (RNAi) WBPaper00013416
- grd-4 (Ground-like domain-containing protein): (RNAi) WBPaper00026841
- grd-5 (Ground-like domain-containing protein): (RNAi) WBPaper00026841
- qua-1 (Protein qua-1): (RNAi) WBPaper00026841
- ptr-23 (SSD domain-containing protein): (RNAi) WBPaper00026841
- ptr-20 (SSD domain-containing protein): (RNAi) WBPaper00026841
- wrm-1 (Armadillo repeat-containing protein wrm-1): (RNAi) WBPaper00037838
- ptr-4 (SSD domain-containing protein): (RNAi) WBPaper00026841
- bub-1 (Mitotic checkpoint serine/threonine-protein kinase bub-1): (RNAi) WBPaper00066395
- lin-46 (MoeA N-terminal and linker domain-containing protein): (allele) WBPaper00058684
- ptr-17 (SSD domain-containing protein): (RNAi) WBPaper00026841
- air-2 (Aurora/IPL1-related protein kinase 2): (RNAi) WBPaper00066395
- ral-1 (small monomeric GTPase): (allele) WBPaper00048680; (RNAi) WBPaper00048680
- lit-1 (Serine/threonine kinase NLK): (RNAi) WBPaper00037838
- wrt-4 (Warthog protein 4 N-product): (RNAi) WBPaper00026841
- kin-20 (Casein kinase I isoform delta): (RNAi) WBPaper00024931
- chk-1 (Serine/threonine-protein kinase chk-1): (RNAi) WBPaper00066395
- ptr-3 (SSD domain-containing protein): (RNAi) WBPaper00026841
- nekl-3 (Serine/threonine-protein kinase nekl-3): (RNAi) WBPaper00066395
- ptr-1 (SSD domain-containing protein): (RNAi) WBPaper00026841
- grd-8 (Ground-like domain-containing protein): (RNAi) WBPaper00026841
- grd-2 (Ground-like domain-containing protein): (RNAi) WBPaper00026841
- lin-42 (PAS domain-containing protein;Period protein homolog lin-42): (RNAi) WBPaper00024931
- tim-1 (Protein timeless homolog): (RNAi) WBPaper00024931
- wrt-1 (Warthog protein 1 N-product): (RNAi) WBPaper00026841
- hog-1 (HintN domain-containing protein): (RNAi) WBPaper00026841
- wrt-7 (Warthog protein 1): (RNAi) WBPaper00026841
- pop-1 (Protein pop-1): (RNAi) WBPaper00037838

Further genes annotated to more specific terms (16):
apl-1, daf-12, dre-1, F47F6.11, let-7, lin-12, lin-14, lin-28, lin-29, lin-41, nhr-23, nhr-25, puf-9, rbm-28, skr-1, somi-1
